Organism: Mus musculus (genes given as human orthologs)
Source: Harmonizome dataset MPO Gene-Phenotype Associations
Set type: phenotype
Association: gene-phenotype associations from phenotyping studies of knockout mice
Measurement: association by various assays depending on phenotype

Genes (7):
RIMBP3, TBXT, CLIP1, KRT19, HOOK1, KATNB1, DPY19L2

Gene set: abnormal manchette morphology
any structural anomaly of the conic array of microtubules that invests the posterior nucleus of a spermatid, and is believed to play a role in definitive posterior head-shaping events during spermiogenesis (Mammalian Phenotype Ontology, MP_0009376)
Link: http://www.informatics.jax.org/searches/Phat.cgi?id=MP:0009376
